interphase mitotic telomere clustering
Schizosaccharomyces pombe, Gene Ontology annotations

The process whereby the mitotic telomeres are gathered together during, or prior to, attachment to the nuclear envelope.

Identifier: GO:0120110
Synonyms: mitotic telomere clustering during interphase
Parent terms: is a telomere localization; part of mitotic telomere clustering and tethering at nuclear periphery
Aspect: biological process
Evidence codes: IMP mutant phenotype

Genes annotated directly (1):
- ark1 (aurora kinase): involved in, IMP PMID:25778919
